CRELD1 (Homo sapiens): relations recorded in curated interaction databases

CRELD1 interacts with AAAS (BioGRID) [PMID 33961781]; ABCC3 (BioGRID) [PMID 33961781]; ABCC4 (BioGRID) [PMID 33961781]; ABCD1 (BioGRID) [PMID 33961781]; ABCD3 (BioGRID) [PMID 33961781]; ADGRG5 (IntAct/BioGRID) [PMID 28514442]; ADRA1A (IntAct) [PMID 20508391]; ALG10 (BioGRID) [PMID 33961781]; ALG10B (BioGRID) [PMID 33961781]; ALG12 (BioGRID) [PMID 33961781]; ALG3 (BioGRID) [PMID 33961781]; ALG6 (BioGRID) [PMID 33961781]; ALG8 (BioGRID) [PMID 33961781]; ANKRD9 (BioGRID) [PMID 33961781]; ATP13A2 (BioGRID) [PMID 33961781]; ATP5MF (IntAct/BioGRID/HPRD) [PMID 16169070]; ATP8B2 (BioGRID) [PMID 33961781]; ATP9A (BioGRID) [PMID 33961781]; BCS1L (BioGRID) [PMID 33961781]; BET1 (BioGRID) [PMID 33961781]; BNIP1 (BioGRID) [PMID 33961781]; CACNG1 (BioGRID) [PMID 33961781]; CAMLG (BioGRID) [PMID 33961781]; CD27 (IntAct/BioGRID) [PMID 26186194, 28514442]; CDS1 (BioGRID) [PMID 33961781].
CRELD1 interacts with CERS6 (BioGRID) [PMID 33961781]; CES2 (BioGRID) [PMID 33961781]; CISD2 (BioGRID) [PMID 33961781]; COPS6 (IntAct/BioGRID/HPRD) [PMID 16169070]; COX15 (BioGRID) [PMID 33961781]; CUL3 (BioGRID) [PMID 35563538]; CYP26B1 (BioGRID) [PMID 33961781]; DERL2 (BioGRID) [PMID 33961781]; DOLK (BioGRID) [PMID 33961781]; DPY19L1 (BioGRID) [PMID 33961781]; DRD2 (IntAct/BioGRID) [PMID 28298427]; EEF1G (IntAct/BioGRID/HPRD) [PMID 16169070]; EIF6 (BioGRID/HPRD) [PMID 16169070]; ELOVL5 (BioGRID) [PMID 33961781]; EMC4 (BioGRID) [PMID 33961781]; ERMP1 (BioGRID) [PMID 33961781]; FAM210B (BioGRID) [PMID 33961781]; FARP1 (HPRD) [PMID 16169070]; FITM2 (BioGRID) [PMID 33961781]; FLVCR1 (BioGRID) [PMID 33961781]; FZD10 (IntAct/BioGRID) [PMID 28514442]; GABBR1 (BioGRID) [PMID 33961781]; GDF9 (IntAct/BioGRID/HPRD) [PMID 16169070]; GOLT1B (BioGRID) [PMID 33961781]; GPAA1 (BioGRID) [PMID 33961781].
CRELD1 interacts with GPD2 (BioGRID) [PMID 33961781]; GPR89A (BioGRID) [PMID 33961781]; GPR89B (BioGRID) [PMID 33961781]; HIBADH (BioGRID) [PMID 33961781]; HOXA1 (IntAct/BioGRID) [PMID 21653829]; HSDL1 (BioGRID) [PMID 33961781]; HTR2C (IntAct/BioGRID) [PMID 28298427]; HTR3A (IntAct/BioGRID) [PMID 28514442]; INTS8 (BioGRID) [PMID 33961781]; ITGB3BP (IntAct) [PMID 16169070]; JPH3 (IntAct) [PMID 32814053]; KAT5 (IntAct/BioGRID/HPRD) [PMID 16169070]; KDELR3 (BioGRID) [PMID 33961781]; KIAA2013 (BioGRID) [PMID 33961781]; LEMD2 (BioGRID) [PMID 33961781]; LETMD1 (BioGRID) [PMID 33961781]; LMBR1L (BioGRID) [PMID 31073040]; LMBRD2 (BioGRID) [PMID 33961781]; LMF2 (BioGRID) [PMID 33961781]; LPAR1 (BioGRID) [PMID 26186194]; LPCAT3 (BioGRID) [PMID 33961781]; LRRC8A (BioGRID) [PMID 33961781]; MACO1 (BioGRID) [PMID 33961781]; MANEA (BioGRID) [PMID 33961781]; MAP3K1 (BioGRID) [PMID 25260751].
CRELD1 interacts with MBOAT7 (BioGRID) [PMID 33961781]; MCU (BioGRID) [PMID 33961781]; MFSD12 (BioGRID) [PMID 33961781]; MT-ND1 (BioGRID) [PMID 33961781]; MT-ND4 (BioGRID) [PMID 33961781]; MT-ND5 (BioGRID) [PMID 33961781]; MTARC2 (BioGRID) [PMID 33961781]; MTNR1B (IntAct/BioGRID) [PMID 26514267]; NDC1 (BioGRID) [PMID 33961781]; NDUFA12 (BioGRID) [PMID 33961781]; NDUFA7 (BioGRID) [PMID 33961781]; NDUFB3 (BioGRID) [PMID 33961781]; NDUFB5 (BioGRID) [PMID 33961781]; NDUFB6 (BioGRID) [PMID 33961781]; NDUFB7 (BioGRID) [PMID 33961781]; NDUFB8 (BioGRID) [PMID 33961781]; NDUFB9 (BioGRID) [PMID 33961781]; NDUFC2 (BioGRID) [PMID 33961781]; NDUFS4 (BioGRID) [PMID 33961781]; NDUFS6 (BioGRID) [PMID 33961781]; NDUFV2 (IntAct) [PMID 32814053]; NDUFV3 (BioGRID) [PMID 33961781]; NUFIP2 (IntAct/BioGRID) [PMID 21653829]; ORMDL1 (BioGRID) [PMID 33961781]; ORMDL2 (BioGRID) [PMID 33961781].
CRELD1 interacts with ORMDL3 (BioGRID) [PMID 33961781]; P2RY12 (IntAct/BioGRID) [PMID 26186194, 28514442, 33961781]; PARP16 (BioGRID) [PMID 26186194]; PEX11B (BioGRID) [PMID 33961781]; PEX5 (BioGRID) [PMID 33961781]; PIEZO1 (BioGRID) [PMID 33961781]; PIGU (BioGRID) [PMID 33961781]; PIGW (BioGRID) [PMID 33961781]; POLA2 (IntAct/BioGRID) [PMID 16169070]; POMT2 (BioGRID) [PMID 33961781]; PTGER3 (BioGRID) [PMID 26186194]; PTN (IntAct/BioGRID/HPRD) [PMID 16169070]; PXMP2 (BioGRID) [PMID 33961781]; RBX1 (BioGRID) [PMID 30349055]; RER1 (BioGRID) [PMID 35271311]; RFT1 (BioGRID) [PMID 33961781]; RMDN3 (BioGRID) [PMID 33961781]; RMND1 (BioGRID) [PMID 33961781]; RNF4 (BioGRID) [PMID 29180619]; SCN9A (BioGRID) [PMID 33961781]; SETDB1 (IntAct/BioGRID/HPRD) [PMID 16169070]; SGPL1 (BioGRID) [PMID 33961781]; SGPP1 (BioGRID) [PMID 33961781]; SHANK3 (IntAct/BioGRID) [PMID 21653829]; SLC10A7 (BioGRID) [PMID 33961781].
CRELD1 interacts with SLC16A10 (BioGRID) [PMID 33961781]; SLC16A13 (BioGRID) [PMID 33961781]; SLC22A18 (BioGRID) [PMID 33961781]; SLC22A4 (BioGRID) [PMID 33961781]; SLC25A17 (BioGRID) [PMID 33961781]; SLC25A33 (BioGRID) [PMID 33961781]; SLC25A46 (BioGRID) [PMID 33961781]; SLC30A5 (BioGRID) [PMID 33961781]; SLC30A7 (BioGRID) [PMID 33961781]; SLC35B2 (BioGRID) [PMID 33961781]; SLC35F6 (BioGRID) [PMID 33961781]; SLC38A7 (BioGRID) [PMID 33961781]; SLC4A2 (BioGRID) [PMID 33961781]; SLC5A3 (BioGRID) [PMID 33961781]; SOAT1 (BioGRID) [PMID 33961781]; SPCS1 (BioGRID) [PMID 33961781]; SPG7 (BioGRID) [PMID 33961781]; SPPL2B (BioGRID) [PMID 33961781]; SPPL3 (BioGRID) [PMID 33961781]; ST7 (BioGRID) [PMID 33961781]; SUMO2 (IntAct) [PMID 16169070]; SUN1 (BioGRID) [PMID 33961781]; TGOLN2 (BioGRID) [PMID 35696571]; TLCD1 (BioGRID) [PMID 33961781]; TLCD4 (BioGRID) [PMID 33961781].
CRELD1 interacts with TM9SF3 (BioGRID) [PMID 33961781]; TMEM104 (BioGRID) [PMID 33961781]; TMEM120A (BioGRID) [PMID 33961781]; TMEM120B (BioGRID) [PMID 33961781]; TMEM14C (BioGRID) [PMID 33961781]; TMEM186 (BioGRID) [PMID 33961781]; TMEM201 (BioGRID) [PMID 33961781]; TMEM214 (BioGRID) [PMID 33961781]; TMEM223 (BioGRID) [PMID 33961781]; TMEM38B (BioGRID) [PMID 33961781]; TMEM39B (BioGRID) [PMID 33961781]; TMTC3 (BioGRID) [PMID 33961781]; TMTC4 (BioGRID) [PMID 33961781]; TRIM68 (BioGRID) [PMID 33961781]; TUBB8 (BioGRID) [PMID 33961781]; UBA1 (IntAct) [PMID 25260751]; UBE2N (IntAct) [PMID 25260751]; UBE2V1 (IntAct) [PMID 25260751]; UGT8 (BioGRID) [PMID 33961781]; UQCRH (BioGRID) [PMID 33961781]; ZNF408 (BioGRID) [PMID 15231747].